positive regulation of atrial cardiac muscle cell action potential
Homo sapiens, Gene Ontology annotations

Any process that activates or increases the frequency, rate or extent of atrial cardiac muscle cell action potential.

Identifier: GO:1903949
Synonyms: up regulation of atrial cardiac muscle cell action potential; up-regulation of atrial cardiac muscle cell action potential; upregulation of atrial cardiac muscle cell action potential
Parent terms: is a positive regulation of action potential; is a regulation of atrial cardiac muscle cell action potential
Regulates: positively regulates atrial cardiac muscle cell action potential
Aspect: biological process
Evidence codes: ISS sequence or structural similarity

Genes annotated directly (1):
- TRPM4 (transient receptor potential cation channel subfamily M member 4): involved in, ISS
